Phenotype: presumptive rhombomere 5
Species: Danio rerio
Database: ZFIN single-gene phenotypes, by affected structure or process
Description: Embryonic structure, part of the neural keel, that gives rise to rhombomere 5.
Identifier: ZFA:0001211
Parent terms: is a anatomical entity; is a embryonic structure; part of hindbrain neural keel
Aspect: zebrafish anatomy

Genes whose perturbation gives this phenotype (5):
- egr2b (early growth response 2b): (absent) egr2b<fh227/fh227>; zf2233Tg ZDB-PUB-180807-7; (absent) egr2b<fh227/fh227>; zf2234Tg ZDB-PUB-180807-7; (decreased amount) egr2b<fh227/fh227> ZDB-PUB-131024-4; 1 more
- hnf1ba (HNF1 homeobox Ba): (mislocalised) hnf1ba<hi2169Tg/hi2169Tg> ZDB-PUB-011214-8; (decreased distribution) hnf1ba<hi2169Tg/hi2169Tg> ZDB-PUB-011214-8
- hoxb1b (homeobox B1b): (decreased distribution) hoxb1b<ua1006/ua1006> ZDB-PUB-180303-2; (decreased amount) hoxb1b<ua1006/ua1006> ZDB-PUB-180303-2
- hsbp1b (heat shock factor binding protein 1b): (decreased distribution) WT + MO1-hsbp1b ZDB-PUB-140303-9
- sinup (siaz-interacting nuclear protein): (absent) WT + MO1-sinup ZDB-PUB-050603-9
